# synapse pruning

Organism: Macaca mulatta
Source: Gene Ontology annotations
Aspect: biological process
Evidence codes: IEA electronic annotation

A cellular process that results in the controlled breakdown of synapse. After it starts the process is continuous until the synapse has disappeared.

Genes annotated directly: involved in, IEA (6):
- C1QC (complement C1q C chain)
- CX3CR1 (C-X3-C motif chemokine receptor 1)
- EPHA4 (EPH receptor A4)
- XKR8 (XK related 8)
- CASP3 (caspase 3)
- C1QB (complement C1q B chain)

Further genes annotated to more specific terms (2):
C3, TREM2

Identifier: GO:0098883
Synonyms: synapse clearance; synapse disassembly; synapse elimination; synapse removal
Parent terms: is a synapse organization; is a cell junction disassembly
Child terms with annotated genes: complement-mediated synapse pruning (2); excitatory synapse pruning (1)
